# BPNT1

Organism: Homo sapiens
Source: miEAA, NPInter mature

microRNAs (10):
- hsa-miR-1827
- hsa-miR-3135a
- hsa-miR-340-3p
- hsa-miR-423-5p
- hsa-miR-487b-3p
- hsa-miR-521
- hsa-miR-526b-3p
- hsa-miR-9-5p
- hsa-miR-920
- hsa-miR-940
